# MP_CARDIAC_FIBROSIS

Organism: Mus musculus
Source: MSigDB 2026.2.Mm, Mammalian Phenotype Ontology

formation of fibrous tissue within the heart often resulting from inflammation or injury

Members (156):
3425401B19Rik Aars1 Abcg5 Acadl Acadm Ace2 Ackr3 Adamtsl2 Agtr1a Agtr2 Ahr Akap13 Ank2 Apex1 Asxl2 Asxl3 Atp13a3 Atp2a2 Atpaf1 Bcl2l13 Bcl6 Cacna1h Camk2n1 Cap2 Cav1
Cav3 Chchd10 Chd2 Cmya5 Cnot3 Coq9 Cryab Csrp3 Ctsl Cyp11b2 Des Dmd Dnm1l Dsc2 Dsg2 Dsp Dtna Dusp14 Egfr Egr1 Entpd1 Erp44 F10 F7 Fbn1
Fbxw5 Fhl2 Fxn Gas2l3 Gja1 Gpld1 Gt(ROSA)26Sor Gys1 Hadhb Hbegf Hey2 Hmox1 Hopx Ighmbp2 Inpp5f Klf5 Kras Lama4 Lamp2 Ldb3 Lemd2 Lmna Lrrc25 Mapk8 Med30
Mir214 Mir22 Mir503hg Mlip Mmp9 mt-Co1 Mtg1 Mybpc3 Myh10 Myh6 Myl2 Mylk3 Mypn Myzap Nckap1l Ndufs6 Nek6 Nexn Nol3 Nono Nox4 Nppb Npr1 Npy1r Obscn
Opa3 Pdcd1 Pdgfrb Pdlim3 Plat Platr4 Plau Pnpla2 Ppara Ppp1r13l Ppp3r1 Ptgs2 Ptpn11 Raf1 Rangrf Rassf1 Rbm20 Rbpj Rere Rit1 Rrm2b Ryr2 Scn5a Serpine1 Sgca
Sgcb Sgcd Sgcg Sirt7 Slc2a4 Slc4a1 Slc6a4 Slc8a1 Sod2 Sos1 Synm Tbc1d25 Tcap Thbs4 Timp3 Tlr2 Tlr7 Tnf Tnnc1 Tnni3 Tnnt2 Trex1 Ttn Txndc5 Uvrag
Vav2 Vav3 Vdr Wrn Xirp1 Zmpste24

Exact source: MP:0003141
